PPM1L
Homo sapiens, miEAA, miRTarBase mature

microRNAs (86):
- hsa-miR-6884-5p
- hsa-miR-1827
- hsa-miR-6165
- hsa-miR-8085
- hsa-miR-4722-5p
- hsa-miR-3689a-3p
- hsa-miR-761
- hsa-miR-7843-5p
- hsa-miR-7106-5p
- hsa-miR-103b
- hsa-miR-6808-5p
- hsa-miR-3619-5p
- hsa-miR-7977
- hsa-miR-767-3p
- hsa-miR-4649-3p
- hsa-miR-4436b-3p
- hsa-miR-3689c
- hsa-miR-6780a-5p
- hsa-miR-940
- hsa-miR-490-3p
- hsa-miR-3664-3p
- hsa-miR-665
- hsa-miR-4632-5p
- hsa-miR-6880-5p
- hsa-miR-3929
- hsa-miR-3650
- hsa-miR-4478
- hsa-miR-4763-3p
- hsa-miR-4695-5p
- hsa-miR-7160-5p
- hsa-miR-23b-5p
- hsa-miR-342-3p
- hsa-miR-6738-3p
- hsa-miR-3616-3p
- hsa-miR-3165
- hsa-miR-30c-1-3p
- hsa-miR-186-3p
- hsa-miR-6809-5p
- hsa-miR-3689b-3p
- hsa-miR-4501
- hsa-miR-30c-2-3p
- hsa-miR-149-3p
- hsa-miR-335-5p
- hsa-miR-450a-1-3p
- hsa-miR-1207-5p
- hsa-miR-6823-5p
- hsa-miR-4768-3p
- hsa-miR-6883-5p
- hsa-miR-3122
- hsa-miR-3175
- hsa-miR-383-3p
- hsa-miR-1273h-5p
- hsa-miR-23a-5p
- hsa-miR-6893-5p
- hsa-miR-138-2-3p
- hsa-miR-485-5p
- hsa-miR-34c-3p
- hsa-miR-6721-5p
- hsa-miR-8071
- hsa-miR-6788-5p
- hsa-miR-4790-3p
- hsa-miR-544a
- hsa-miR-4779
- hsa-miR-30b-3p
- hsa-miR-21-5p
- hsa-miR-1228-3p
- hsa-miR-6731-5p
- hsa-miR-550b-3p
- hsa-miR-4728-5p
- hsa-miR-6799-5p
- hsa-miR-6879-5p
- hsa-miR-8056
- hsa-miR-31-5p
- hsa-miR-138-5p
- hsa-miR-887-5p
- hsa-miR-4433a-3p
- hsa-miR-3934-3p
- hsa-miR-6513-5p
- hsa-miR-216a-5p
- hsa-miR-3913-5p
- hsa-miR-6779-5p
- hsa-miR-214-3p
- hsa-miR-6735-5p
- hsa-miR-4456
- hsa-miR-6785-5p
- hsa-miR-182-5p
